Organism: Saccharomyces cerevisiae S288C
Source: Gene Ontology annotations
Aspect: molecular function
Evidence codes: IBA biological aspect of ancestor

Genes annotated directly (1):
- UBC9 (E2 SUMO-conjugating protein UBC9): enables, IBA

GO term: SUMO conjugating enzyme activity
Isoenergetic transfer of SUMO from one protein to another via the reaction X-SUMO + Y = Y-SUMO + X, where both the X-SUMO and Y-SUMO linkages are thioester bonds between the C-terminal amino acid of SUMO and a sulfhydryl side group of a cysteine residue.
Identifier: GO:0061656
Parent terms: is a SUMO transferase activity; is a ubiquitin-like protein conjugating enzyme activity
